Organism: Homo sapiens
Source: CellMarker 2.0
Tissue: Embryonic heart
Condition: normal

Marker genes (2):
- HBB (hemoglobin subunit beta): experiment (PMID 30713072)
- HBE1 (hemoglobin subunit epsilon 1): experiment (PMID 30713072)

Cell type: Hematopoietic cell, Embryonic heart
Cell Ontology: CL:0000988
Papers: Population and Single-Cell Analysis of Human Cardiogenesis Reveals Unique LGR5 Ventricular Progenitors in Embryonic Outflow Tract. Developmental cell 2019 (PMID 30713072)
